# ruffle assembly

Organism: Rattus norvegicus
Source: Gene Ontology annotations
Aspect: biological process
Evidence codes: IBA biological aspect of ancestor; IEA electronic annotation; ISO sequence orthology; ISS sequence or structural similarity

The aggregation, arrangement and bonding together of a set of components to form a ruffle, a projection at the leading edge of a crawling cell; the protrusions are supported by a microfilament meshwork. The formation of ruffles (also called membrane ruffling) is thought to be controlled by a group of enzymes known as Rho GTPases, specifically RhoA, Rac1 and cdc42.

Genes annotated directly (4):
- Aif1 (allograft inflammatory factor 1): involved in, ISS; IBA; ISO
- Aif1l (allograft inflammatory factor 1-like): involved in, IBA
- Arf6 (ARF GTPase 6): involved in, IEA; ISO
- Inpp5k (inositol polyphosphate-5-phosphatase K): involved in, IEA; ISO

Genes annotated directly: acts upstream of or within, ISO (6):
- Cspg4 (chondroitin sulfate proteoglycan 4)
- Ston1 (stonin 1)
- Inppl1 (inositol polyphosphate phosphatase-like 1)
- Pdgfrb (platelet derived growth factor receptor beta)
- Arhgef26 (Rho guanine nucleotide exchange factor 26)
- Snx10 (sorting nexin 10)

Genes annotated directly: involved in, ISO (4):
- Bag4 (BAG cochaperone 4)
- Pip5k1a (phosphatidylinositol-4-phosphate 5-kinase, type 1, alpha)
- Rac1 (Rac family small GTPase 1)
- Sh3bp1 (SH3-domain binding protein 1)

Identifier: GO:0097178
Synonyms: membrane ruffle formation; membrane ruffling
Parent terms: is a ruffle organization; is a plasma membrane bounded cell projection assembly
